GO term: oxidoreductase activity, acting on paired donors, with incorporation or reduction of molecular oxygen, NAD(P)H as one donor, and incorporation of two atoms of oxygen into one donor
Species: Candida tropicalis MYA-3404
Database: Gene Ontology annotations
Description: Catalysis of an oxidation-reduction (redox) reaction in which hydrogen or electrons are transferred from NADH or NADPH and one other donor, and two atoms of oxygen are incorporated into one donor.
Identifier: GO:0016708
Parent terms: is a oxidoreductase activity, acting on paired donors, with incorporation or reduction of molecular oxygen; is a dioxygenase activity
Child terms with annotated genes: nitric oxide dioxygenase [NAD(P)H] activity (1)
Aspect: molecular function
Evidence codes: IEA electronic annotation

Genes annotated directly (1):
- CTRG_00011 (uncharacterized protein): enables, IEA

Further genes annotated to more specific terms (1):
CTRG_02659
